GO term: thiamine pyrophosphate transmembrane transport
Species: Canis lupus familiaris
Database: Gene Ontology annotations
Description: The process in which thiamine pyrophosphate is transported across a membrane.
Identifier: GO:0030974
Synonyms: thiamin diphosphate transport; thiamin pyrophosphate transport; thiamine diphosphate transport; TPP transport
Parent terms: is a quaternary ammonium group transport; is a organophosphate ester transport; is a thiamine transmembrane transport
Aspect: biological process
Evidence codes: IBA biological aspect of ancestor; IEA electronic annotation

Genes annotated directly (2):
- SLC25A19 (solute carrier family 25 member 19): involved in, IBA; IEA
- SLC44A4 (solute carrier family 44 member 4): involved in, IEA
